Organism: Homo sapiens
Source: miEAA, NPInter mature

microRNAs (16):
- hsa-miR-1825
- hsa-miR-32-3p
- hsa-miR-25-3p
- hsa-miR-367-3p
- hsa-miR-4313
- hsa-miR-363-3p
- hsa-miR-324-3p
- hsa-miR-1913
- hsa-miR-602
- hsa-miR-31-3p
- hsa-miR-670-3p
- hsa-miR-92a-1-5p
- hsa-miR-875-3p
- hsa-miR-653-5p
- hsa-miR-92b-3p
- hsa-miR-7-2-3p

microRNA set: RAPGEF3
